Usher syndrome type 1C
Drosophila melanogaster, Alliance of Genome Resources disease annotations

An Usher syndrome type 1 that has material basis in homozygous or compound heterozygous mutation in the USH1C gene on chromosome 11p15.

Identifier: DOID:0110830
Synonyms: USH1C; Usher syndrome, Acadian variety; Usher syndrome type I Acadian variety; Usher syndrome type IC
Parent terms: is a Usher syndrome type 1
Evidence codes: IEA electronic annotation

Associated genes (1):
- CG5921 (uncharacterized protein): implicated via orthology, IEA based on USH1C (Hsa), Ush1c (Mmu)
